PD232232
Homo sapiens, Probes & Drugs

Targets (4):
- ALDH1A1 (aldehyde dehydrogenase 1 family member A1): biochemical pActivity 5.15
- HPGD (15-hydroxyprostaglandin dehydrogenase): biochemical pActivity 5.9
- RORC (RAR related orphan receptor C): biochemical pActivity 5.5
- SMN1 (survival of motor neuron 1, telomeric): biochemical pActivity 4.45
